# sialate 9-O-acetylesterase activity

Organism: Rattus norvegicus
Source: Gene Ontology annotations
Aspect: molecular function
Evidence codes: IEA electronic annotation

Catalysis of the reaction: H2O + N-acetyl-9-O-acetylneuraminate = acetate + H+ + N-acetylneuraminate.

Genes annotated directly (1):
- Siae (sialic acid acetylesterase): enables, IEA

Identifier: GO:0106330
Parent terms: is a sialate O-acetylesterase activity
